Organism: Homo sapiens
Source: Harmonizome dataset GO Biological Process Annotations 2015
Set type: biological process

Genes (15):
CLASP1 CLASP2 CPAP NDE1 NDEL1 NIN RANBP9 SLAIN2 TUBG1 TUBG2 TUBGCP2 TUBGCP3 TUBGCP4 TUBGCP5 TUBGCP6

Gene set: microtubule nucleation
The process in which tubulin alpha-beta heterodimers begin aggregation to form an oligomeric tubulin structure (a microtubule seed). Microtubule nucleation is the initiating step in the formation of a microtubule in the absence of any existing microtubules ('de novo' microtubule formation). (Gene Ontology, GO_0007020)
Link: http://amigo.geneontology.org/amigo/term/GO:0007020
